# TGFBR3L

Organism: Homo sapiens
Source: miEAA, miRTarBase mature

microRNAs (38):
hsa-miR-1233-5p, hsa-miR-1249-5p, hsa-miR-1273h-5p, hsa-miR-149-3p, hsa-miR-185-5p, hsa-miR-30b-3p, hsa-miR-3126-5p, hsa-miR-3150b-3p, hsa-miR-3663-3p, hsa-miR-3689a-3p, hsa-miR-3689b-3p, hsa-miR-3689c, hsa-miR-4306, hsa-miR-4644, hsa-miR-4716-3p, hsa-miR-4723-5p, hsa-miR-4728-5p, hsa-miR-4784, hsa-miR-552-3p, hsa-miR-5698, hsa-miR-6778-5p, hsa-miR-6779-5p, hsa-miR-6780a-5p, hsa-miR-6785-5p, hsa-miR-6794-5p,
hsa-miR-6797-5p, hsa-miR-6798-5p, hsa-miR-6799-5p, hsa-miR-6825-5p, hsa-miR-6870-5p, hsa-miR-6875-5p, hsa-miR-6883-5p, hsa-miR-7106-5p, hsa-miR-7109-5p, hsa-miR-7111-5p, hsa-miR-765, hsa-miR-7706, hsa-miR-7845-5p
